Set: yellow fever
Species: Homo sapiens
Database: Harmonizome dataset DISEASES Text-mining Gene-Disease Association Evidence Scores
Description: A viral infectious disease that results_in infection, has_material_basis_in Yellow fever virus, which is transmitted_by Aedes, transmitted_by Haemagogus, or transmitted_by Sabethes species of mosquitoes. The infection has_symptom fever, has_symptom muscle pain, has_symptom backache, has_symptom headache, has_symptom shivers, has_symptom loss of appetite, has_symptom jaundice, and has_symptom bleeding from the mouth, nose, eyes or stomach leading to vomitus containing blood. (Human Disease Ontology, DOID_9682)
Set type: disease
Association: gene-disease associations from automated text-mining of biomedical literature
Measurement: association by text-mining

Genes (80):
RAF1, PRNT, EIF3L, CBLL1, ERVW-1, KRAS, CSPG5, DDX19B, CD4, DPT, EIF2AK4, RPS29, C1QB, SLC25A30, TKFC, ALG3, RNMT, FBXL15, PRAMEF10, MID2, OAS2, DACT3, RBBP9, WDHD1, SCGB3A1,
IRF7, TLR9, CD38, MS4A1, CARD8, POU3F2, GML, CYP20A1, CCR7, CD209, TMC6, DYNLRB1, OAS1, PLCH2, SEPTIN4, CYS1, SLC16A4, ACOT13, SLC16A3, HPGDS, NANP, HLA-DQB3, AHCY, DYNLT1, GP2,
TLR7, LAP3, MRPS7, ALPP, PLA2G6, TLR3, ETS2, NTS, NTSR1, PNOC, MYD88, PHB1, IL21, PADI4, HLA-B, BACE1, SP6, PPIG, TLR5, PPIA, TNF, SCN3A, HLA-A, FST, SOS1,
TGFB1, F2, SCN8A, HLA-DRB1, CCL2
